Panel: Hereditary angioedema
Organism: Homo sapiens
Source: PanelApp Australia gene panels (green: diagnostic grade; amber: borderline; red: low evidence)
This panel was originally developed for the Melbourne Genomics Immunology Flagship by Dr Vanessa Bryant (Walter and Eliza Hall Institute) and Dr Charlotte Slade (Royal Melbourne Hospital). It is currently maintained by VCGS.
Parent terms: is a Immunological disorders

Genes on the panel (7):
- SERPING1 (serpin family G member 1): green, (both monoallelic and biallelic; Angioedema, hereditary, 1 and 2, MIM# 106100)
- KNG1 (kininogen 1): green, (monoallelic; Hereditary angioedema-6 (HAE6), MIM#619363) PMID:31087670 PMID:33114181
- HS3ST6 (heparan sulfate-glucosamine 3-sulfotransferase 6): red, (monoallelic; Hereditary angioedema-8 (HAE8), MIM#619367) PMID:33508266 PMID:40848077
- F12 (coagulation factor XII): green, (monoallelic; Angioedema, hereditary, 3, MIM# 610618) PMID:26193639 PMID:16638441
- ANGPT1 (angiopoietin 1): amber, (monoallelic; Hereditary angioedema-5 (HAE5), MIM#619361) PMID:28601681 PMID:24852101
- MYOF (myoferlin): amber, (monoallelic; Hereditary angioedema-7 (HAE7), MIM#619366) PMID:32542751 PMID:40797221
- PLG (plasminogen): green, (monoallelic; Hereditary angioedema-4 (HAE4), MIM#619360) PMID:28795768 PMID:29548426
